microRNA set: positive regulation of granulocyte colony-stimulating factor production (GO:0071657)
Species: Homo sapiens
Database: miEAA, GO Annotations indirect mature

microRNAs (104):
hsa-let-7d-5p, hsa-miR-106a-3p, hsa-miR-106b-5p, hsa-miR-10a-5p, hsa-miR-10b-5p, hsa-miR-122-5p, hsa-miR-125a-5p, hsa-miR-1266-5p, hsa-miR-1267, hsa-miR-128-3p, hsa-miR-1304-3p, hsa-miR-130a-3p, hsa-miR-130b-3p, hsa-miR-1343-3p, hsa-miR-204-3p, hsa-miR-211-3p, hsa-miR-2115-5p, hsa-miR-24-3p, hsa-miR-25-3p, hsa-miR-299-5p, hsa-miR-301a-3p, hsa-miR-301b-3p, hsa-miR-3074-5p, hsa-miR-31-5p, hsa-miR-3135b,
hsa-miR-3156-5p, hsa-miR-32-5p, hsa-miR-335-5p, hsa-miR-363-3p, hsa-miR-3652, hsa-miR-3664-5p, hsa-miR-3666, hsa-miR-367-3p, hsa-miR-367-5p, hsa-miR-3689d, hsa-miR-377-3p, hsa-miR-377-5p, hsa-miR-3943, hsa-miR-3977, hsa-miR-4270, hsa-miR-4295, hsa-miR-4323, hsa-miR-4423-5p, hsa-miR-4430, hsa-miR-4433a-3p, hsa-miR-4441, hsa-miR-4518, hsa-miR-4537, hsa-miR-454-3p, hsa-miR-455-3p,
hsa-miR-4646-5p, hsa-miR-4742-3p, hsa-miR-4747-5p, hsa-miR-4768-3p, hsa-miR-4772-3p, hsa-miR-4780, hsa-miR-4795-5p, hsa-miR-490-3p, hsa-miR-500a-3p, hsa-miR-504-3p, hsa-miR-506-5p, hsa-miR-516a-3p, hsa-miR-516b-3p, hsa-miR-5186, hsa-miR-5196-5p, hsa-miR-5197-5p, hsa-miR-544b, hsa-miR-561-3p, hsa-miR-5699-5p, hsa-miR-586, hsa-miR-6086, hsa-miR-623, hsa-miR-630, hsa-miR-649, hsa-miR-6499-3p,
hsa-miR-6501-5p, hsa-miR-6516-5p, hsa-miR-652-5p, hsa-miR-6732-3p, hsa-miR-6736-3p, hsa-miR-6742-3p, hsa-miR-6754-5p, hsa-miR-6769a-3p, hsa-miR-6780b-3p, hsa-miR-6783-3p, hsa-miR-6787-3p, hsa-miR-6793-3p, hsa-miR-6809-5p, hsa-miR-6849-3p, hsa-miR-6851-5p, hsa-miR-6852-5p, hsa-miR-6890-3p, hsa-miR-7152-5p, hsa-miR-7162-3p, hsa-miR-7162-5p, hsa-miR-744-3p, hsa-miR-7847-3p, hsa-miR-7851-3p, hsa-miR-892c-5p, hsa-miR-9-5p,
hsa-miR-92a-3p, hsa-miR-92b-3p, hsa-miR-939-3p, hsa-miR-942-3p
